Organism: Homo sapiens
Source: Harmonizome dataset HuGE Navigator Gene-Phenotype Associations
Set type: phenotype
Association: gene-phenotype associations by automated GWAS curation
Measurement: genetic association by text-mining

Genes (10):
ACE, BRAF, FBN1, HLA-DQB1, HLA-DRB1, KRAS, NOS3, OGG1, TGFBR1, TGFBR2

Set: Dilatation, Pathologic
